Set: PMC7755476 F9
Species: Homo sapiens
Database: Enrichr library PFOCR Pathways 2023
Study: PMC7755476
Set type: genes read from a pathway figure of a published paper
Resource: https://pfocr.wikipathways.org/

Genes (26):
- BLM (BLM RecQ like helicase)
- CDC7 (cell division cycle 7)
- CDCA3 (cell division cycle associated 3)
- CENPM (centromere protein M)
- CEP55 (centrosomal protein 55)
- E2F2 (E2F transcription factor 2)
- E2F3 (E2F transcription factor 3)
- E2F7 (E2F transcription factor 7)
- E2F8 (E2F transcription factor 8)
- ECT2 (epithelial cell transforming 2)
- ELMO3 (engulfment and cell motility 3)
- FBXL9P (F-box and leucine rich repeat protein 9, pseudogene)
- GALE (UDP-galactose-4-epimerase)
- ID3 (inhibitor of DNA binding 3)
- KIF4A (kinesin family member 4A)
- MYB (MYB proto-oncogene, transcription factor)
- NOL3 (nucleolar protein 3)
- RPA1 (replication protein A1)
- RPA2 (replication protein A2)
- SF3B3 (splicing factor 3b subunit 3)
- SMAD2 (SMAD family member 2)
- SRSF10 (serine and arginine rich splicing factor 10)
- TCEA3 (transcription elongation factor A3)
- TGFA (transforming growth factor alpha)
- TMEM208 (transmembrane protein 208)
- UBE2S (ubiquitin conjugating enzyme E2 S)
